Organism: Canis lupus familiaris
Source: Gene Ontology annotations
Aspect: molecular function
Further genes annotated only to more specific terms: 1122
Evidence codes: IBA biological aspect of ancestor; IDA direct assay; IEA electronic annotation

Genes annotated directly (1):
- CHD1L (chromodomain helicase DNA binding protein 1 like): enables, IBA; IEA

Genes annotated directly: enables, IEA (711):
ERCC6L, DDX6, TESK2, CSNK1G1, ABCB1, SGK3, MAPK3, NLRP5, NEK10, TXK, YTHDC2, STK32A, ABCA12, ATP1A2, CFTR, ATP8A2, PRKG1, FGR, SRPK3, MRPL39, GSK3A, PIP4K2C, PRKCE, SGK2, ACVRL1,
RECQL, ABCA1, ATP2B2, MYLK, AARS1, NT5E, TBK1, NLRX1, IKBKE, KIF5C, BMX, RPS6KA6, PKN1, CIITA, LOC100684434, DYRK3, MAP3K15, CDKL2, RIMKLA, PAK6, LARS2, FLT1, MYLK2, ATP13A2, KIFC3,
CDK2, RIPK4, STK10, CASK, ABCC9, MKNK2, ABCD2, MAP2K3, ERBB2, LOC486036, EIF4A1, DHX33, MAP4K5, PLK3, GRK2, MAP3K4, GART, ABCG5, ABCC10, FGFR3, ATP2A2, ATP8B4, ABCC6, BUB1, A0A8I3NBX2,
DDX50, DDX43, KALRN, TARS1, CAMK2D, DDX27, DYRK1B, DHX30, NARS2, PRKCI, RET, CDKL5, CARD14, ABCC11, MAK, ABCB8, DDX19B, LIMK1, ACACB, NLRP1, NT5C1A, KIF5B, PRKCZ, DHX58, STK36,
ATP2B3, SARS1, CDK17, CARS2, TAP2, STK33, DDX55, JAK2, PHKG2, DMPK, DDX39A, DDX47, ATP7A, EPHA3, ATP7B, GRK1, DAPK1, MYO3B, NIM1K, INSR, CSNK2A1, TAOK3, ATP9A, LOC119881670, YARS2,
DCLK1, DALRD3, MTREX, TEK, ERCC6L2, MYLK4, IRAK1, TJP1, IGF1R, CHD2, PKN2, NLRC3, STK17B, CDC7, ATP1A3, TSSK3, IMPDH1, ABCB4, CAD, KIF1A, PIM2, PKMYT1, DARS2, MAP3K5, DLG2,
STK25, HCK, NOD2, FLT3, SGK1, CHUK, CDK9, MAP3K2, KIF2B, CHD3, STK26, PLK2, ITK, ATP2C2, NLRP9, TEP1, NLRC5, ATP11C, CSNK2A2, PALS1, MAP3K19, TSSK4, LIMK2, TAOK1, KARS1,
PIP4K2B, SRPK2, FANCM, CAMK1G, EIF2AK2, DYRK2, NARS1, GRK6, DDX56, PIP5K1B, PTK2B, FRK, PRKD3, SMARCA1, DDX42, TNK1, MAPK1, MARK2, NLRP8, ATP9B, RARS1, DDX20, PAK4, LRGUK, PSKH1,
ERCC2, KIF22, DHX9, EPHA5, BLVRA, DLG5, FES, MAP3K21, MPP3, CHFR, NUAK2, ACVR1, ATP13A3, ATP8B2, AARS2, CDK5, MST1R, NTRK1, ABCA16, NEK8, STK39, DSTYK, CSNK1G2, ABCA7, MAP2K6,
CDK14, A0A8I3Q8G3, CDK10, PLK1, PKN3, STK11, HUNK, DHX35, PRKD1, CIT, TJP2, BLM, STK24, HIPK3, RRM1, MAGI3, ATP2B1, IARS1, SYK, FYN, KIF5A, DHX34, SUCLA2, A0A8I3S197, ABCC13,
SMARCAL1, FGFR4, BTK, EPHB1, RAF1, MAP4K3, MAP4K4, BLK, CLK1, TLK1, MATK, BRSK1, TWNK, DDX28, SPEG, DDX18, MAP3K11, TSSK1, LATS2, LOC483087, KIF16B, DDX51, A0A8I3MLK3, DDX1, ADSS1,
RAD54L, DDX60, KIF18A, A0A8I3PSZ3, ABCB7, A0A8I3RUZ1, PDGFRB, MAPK13, DDX5, HELLS, PRKACB, GUK1, RPS6KB1, TESK1, CHD8, FARS2, PDPK1, TNIK, BRIP1, EPHB4, CDC42BPG, DICER1, PIP5KL1, KIF24, CSK,
DYRK1A, NOD1, INSRR, GFOD1, LOC102153289, TAOK2, CSF1R, KIF2C, PC, GRK3, CENPE, KIF26B, PLK4, PRKAA2, SNRK, EPRS1, KIF7, SRC, EPHA7, RECQL4, SIK1, NEK6, VARS1, MAP2K1, CSNK1G3,
CDK4, KIF21B, ATP10B, NLRP3, A0A8I3NJ33, LMTK1, RARS2, WEE1, DAPK3, PRKCG, CDKL1, KIF13A, EARS2, DDX46, ABL2, ABCA6, DLG4, CDK8, PRKCB, KIF19, FLT4, ULK3, A0A8I3N1C2, DHX36, CRCP,
ATP10A, ABCC12, RPS6KA2, KIF21A, LYN, NLRP6, NUAK1, KDR, INO80, PRKACA, CLK3, RAD54L2, ATP8B1, ABCF2, PRKD2, CSNK1D, NLRP10, CHD9, ABCG4, SNRNP200, LARS1, GARS1, GRK5, ATP2B4, ABCG2,
MAP2K4, EPHA4, CDKL4, ABCC8, ABCB10, FER, ABCC4, AURKB, ATP2A1, ABCG8, CAMK1D, CHEK1, AKT2, CHD1, CDC42BPA, RAD54B, PRKCQ, FARSA, BMPR2, DHX16, IMPDH2, TSSK2, CILK1, CAMKK1, MARS1,
JAK1, POLR2D, CSNK1A1, KIF6, KIF27, AURKC, PIP5K1C, DDX24, MAPK15, TTBK1, HLTF, PDGFRA, PRKCD, GRK7, KIF13B, IFIH1, TTBK2, DHX40, LOC120285835, IARS2, EPHB2, ABCC5, MAP3K7, VRK1, NTRK2,
GMPS, ATP2C1, MAP3K14, ABCA9, CDKL3, ATRX, ABCB6, ATP13A1, DHDH, AKT1, PRKCA, TEC, SMARCA2, MARK4, PNCK, CDK6, MAPK12, HIPK1, LOC119869240, A0A8I3PFZ0, ABCA15, MAPKAPK2, ABCF3, RPS6KA1, EP400,
BRSK2, STK38, ERCC6, BMPR1B, ABCD3, ROS1, RECQL5, BRAF, MPP7, A0A8I3PNI8, SRMS, ABCA3, ABCD1, FGFR1, ROCK2, KIF9, DDX25, ATP11A, ABL1, MARK3, BMPR1A, MAP2K5, MAPK7, HASPIN, MET,
ULK1, FGFR2, ERCC3, CAMKK2, NEK1, MYO3A, TYK2, SLK, EPHB3, CHD4, CDK1, LOC119870888, KIF11, CPS1, ACVR1B, PAK1, PIKFYVE, MOS, LOC119876011, ATP2A3, ZAP70, LOC119867156, SMARCA4, TTF2, EXOSC10,
CDK12, DYRK4, KIF23, EPHA1, HIPK2, APLF, DHX29, DDX59, EGFR, QARS1, ABCA17, ATP1A1, TGFBR2, PIM3, LOC480510, A0A8I3SCQ1, ACVR1C, MAP3K10, TARS2, STK38L, ATP4A, DARS1, CAMK2A, TNNI3K, LOC119868757,
VARS2, LRRK2, PDIK1L, CAMK2B, TSSK6, CARS1, ABCF1, DDX23, PRKCH, PSKH2, TLK2, KIF18B, LOC102157101, ABCG1, DLG3, MAP3K6, CHD5, LOC119881735, MAPKAPK3, KIF26A, CLK4, ABCE1, OXSR1, NTRK3, STK32C,
LMTK2, DDX17, ATP10D, CDK19, POLA1, RAD51, CDK7, CHD6, YES1, STK17A, KIF1B, CDK13, ERBB4, LOC611901, SRCAP, JAK3, DHX57, EIF4A3, NLRP12, DDX41, MAP4K2, ABCA14, PAK2, KIF20A, ABCC2,
MAP3K1, LCK, STK4, CDK3, MPP1, POLQ, WEE2, ABCC3, MKNK1, CDC42BPB, DNA2, KIF12, PAK5, DDX10, MOK, KIF1C, KIF3B, BTAF1, CLK2, SRPK1, PIP4K2A, DDX54, PTK2, TARS3, GRK4,
TDRD9, KIFC2, DDX21, PCCA, KIF3C, TIE1, YARS1, DDX31, MAGI1, ATP13A5, ABCB5, MELK, RPS6KA3, TNK2, SMARCAD1, DHX32, POLE, ZRANB3, DDX11, ULK2, LOC119865729, WARS1, ABCA13, KIF14, CARNS1,
MCCC1, EPHA2, LOC119869278, ATP8A1, AKT3, KIF2A, HIPK4, ABCA5, CDK18, TYRO3, HFM1, WRN, EIF4A2, DHX15, SARS2, ABCA8, ATP13A4, SMARCA5, KIF3A, KIF4A, LMTK3, AXL, ABCD4, RIPK3, RIMKLB,
KIF25, RPS6KB2, GFOD2, MARS2, REV3L, ASCC3, EIF2AK1, DDX52, ATP12A, MUSK, DHX8, PRKG2, DAPK2, ATP11B, ABCA4, PALS2, WARS2, ABCB9, DMC1, ARAF, DDX49, MARK1, A0A8I3PVD0, PASK, PRKX,
MAPK6, DHX38, LOC479071, DDX3X, RPS6KA5, DCLK2, SIK3, KIF15, NEK7, MPP2, TGFBR1, KIFC1, CDK15, CHD7, TJP3, MYLK3, SBK2, KIF17, NLRP14, MPP4, NT5C1B, RTEL1, MAPK4, PHKG1, ABCC1,
KIF20B, ROCK1, PIP5K1A, PRKAA1, CAMK1, ACACA, STK3, ADSS2, STK32B, MINK1, PARS2

Shown not to apply (1):
- TRIB2 (tribbles pseudokinase 2): enables, IDA PMID:9342215

GO term: nucleotide binding
Binding to a nucleotide, any compound consisting of a nucleoside that is esterified with (ortho)phosphate or an oligophosphate at any hydroxyl group on the ribose or deoxyribose.
Identifier: GO:0000166
Parent terms: is a nucleoside phosphate binding; is a heterocyclic compound binding
Child terms with annotated genes: methyl-CpG binding (19); methyl-CpNpG binding (1); purine nucleotide binding (1725); pyrimidine nucleotide binding (2); cyclic nucleotide binding (22); ribonucleotide binding (1626); flavin adenine dinucleotide binding (82)
